Organism: Homo sapiens
Source: Human Protein Atlas

Genes (234):
PCMTD2, RAB41, GRK7, RS1, TAFA3, KCNV2, RHO, GABRR3, EYS, HERC3, ARHGAP5, MBTPS1, IMPG1, HKDC1, SMIM44, SCGB1C1, SLC24A1, ROM1, AIPL1, MATN1, IMPG2, OPN1MW, TTC39C, SYT14, ARFGEF1,
FRMPD1, C1QTNF3, MAGI3, F2RL2, PRPH2, HSPA4, ZNF37A, RDH10, SERINC4, SSX2IP, NAA35, BDP1, RDH12, NEUROD4, CABP4, RBP3, RAX, GRM6, RP1, LOC122455340, CLOCK, CLEC4F, POLI, MYO5A, SLC1A7,
PIGN, RRH, HOOK1, ARL13B, EMC1, CRX, EXOC6, GSKIP, GUCA1ANB-GUCA1A, CPA6, KRT40, ENSG00000289715, OPN1MW3, USH2A, TJP2, PSKH2, C7orf33, FAM169A, DACH1, SHPRH, GNAT1, ALG10B, RDH8, ARHGAP32, XIAP,
AGAP1, NSUN3, CABP2, MYO9A, CABP5, GABRG3, TRAJ46, TBC1D32, GVQW3, STK35, EFR3A, ZNF674, ENSG00000251569, ETNK1, OR1Q1, TMEM215, PRTG, RASAL2, NPVF, UNC119, GNB1, GABRR1, ISL1, CPLX4, LPGAT1,
GABRR2, CLUL1, PPP2R5E, ARR3, MYO3A, PDE6A, SMIM36, ENSG00000285982, ALG1L2, VPS37A, ESRRB, PLAG1, ARHGAP42, ZPLD1, THEM4, PHLPP2, YTHDC2, UTS2B, IGF2BP2, CNTN4, GUCY2D, ZNF782, FAM161A, PLEKHA8, FRMPD2,
TIGD4, ELMOD2, OPN1SW, LCORL, LOC128092248, FMN1, ENSG00000249590, TDRD7, PUS7L, LRIT3, TRAJ49, IGFL4, SAG, GNB3, PTPN13, ENSG00000268643, PDE6B, HTR1F, PDE6G, PPEF2, C5orf63, RD3, AVL9, GUCA1C, STX3,
THSD7B, TMEM237, PDE6C, TULP1, RLBP1, WWC2, LBHD1, ZNF432, ANO2, CNGB1, NRL, NBEA, OR6B3, CNGA1, GIPC3, MPP4, SYDE2, CCSER1, RAX2, DNAJB14, CLCN3, CACNA1F, ONECUT3, SMIM40, RP1L1,
SEC22B, PROM1, ABCA4, GNAT2, PCARE, LRIT1, ENSG00000280571, RCVRN, GNGT1, ZDHHC2, SLC4A7, CACNA2D4, GUCY2F, PRCD, BLZF1, GPR160, OPN1LW, NR2E3, SAMD7, TNPO1, FGD4, GUCA1A, FIMP1, GSTCD, VSX2,
MAK, RPGRIP1, TAB3, RTBDN, MFSD11, LHX4, MYH15, GRK1, OR10AD1, FAIM, TRPM1, TPD52, ENSG00000288593, AHI1, GUCA1B, LACTBL1, FSBP, REV3L, SEMA3E, LRIT2, NMUR1, SEMA3A, PDC, GNGT2, ANKRD33,
PDE6H, DOP1A, ENSG00000268465, FSCN2, WDR73, CDHR1, TMEM244, FABP12, ZNF619

Gene class: Tissue expression cluster 42: Retina - Visual perception
